positive regulation of amide metabolic process
Homo sapiens, Harmonizome dataset GO Biological Process Annotations 2023

Any process that activates or increases the frequency, rate or extent of the chemical reactions and pathways involving amides. (Gene Ontology, GO_0034250)

Link: http://amigo.geneontology.org/amigo/term/GO_0034250
Set type: biological process
Association: gene-biological process associations from curated gene annotations
Measurement: association by literature curation

Genes (86):
- PYM1 (PYM1 exon junction complex associated factor)
- PASK (PAS domain containing serine/threonine kinase)
- EFNA1 (ephrin A1)
- LARP1B (La ribonucleoprotein 1B)
- TNF (tumor necrosis factor)
- EPHA4 (EPH receptor A4)
- RPL26 (ribosomal protein L26)
- PICALM (phosphatidylinositol binding clathrin assembly protein)
- ABCG1 (ATP binding cassette subfamily G member 1)
- SPHK2 (sphingosine kinase 2)
- PRKDC (protein kinase, DNA-activated, catalytic subunit)
- PIWIL2 (piwi like RNA-mediated gene silencing 2)
- NIBAN1 (niban apoptosis regulator 1)
- NSUN5 (NOP2/Sun RNA methyltransferase 5)
- PSG1 (pregnancy specific beta-1-glycoprotein 1)
- CIRBP (cold inducible RNA binding protein)
- ERBB2 (erb-b2 receptor tyrosine kinase 2)
- LARP6 (La ribonucleoprotein 6, translational regulator)
- SLC2A13 (solute carrier family 2 member 13)
- SOX4 (SRY-box transcription factor 4)
- HNRNPD (heterogeneous nuclear ribonucleoprotein D)
- IFNG (interferon gamma)
- PLXNB2 (plexin B2)
- NPM1 (nucleophosmin 1)
- YTHDF1 (YTH N6-methyladenosine RNA binding protein F1)
- SSB (small RNA binding exonuclease protection factor La)
- UPF3B (UPF3B regulator of nonsense mediated mRNA decay)
- ENPP7 (ectonucleotide pyrophosphatase/phosphodiesterase 7)
- EIF3D (eukaryotic translation initiation factor 3 subunit D)
- CPEB3 (cytoplasmic polyadenylation element binding protein 3)
- NR1H4 (nuclear receptor subfamily 1 group H member 4)
- PRKCD (protein kinase C delta)
- FXR1 (FMR1 autosomal homolog 1)
- BCL3 (BCL3 transcription coactivator)
- TENT5B (terminal nucleotidyltransferase 5B)
- PLD1 (phospholipase D1)
- RELA (RELA proto-oncogene, NF-kB subunit)
- EIF3E (eukaryotic translation initiation factor 3 subunit E)
- METTL14 (methyltransferase 14, N6-adenosine-methyltransferase non-catalytic subunit)
- PCIF1 (phosphorylated CTD interacting factor 1)
- SAMD4A (sterile alpha motif domain containing 4A)
- FXR2 (FMR1 autosomal homolog 2)
- ABCA2 (ATP binding cassette subfamily A member 2)
- RBM3 (RNA binding motif protein 3)
- VIM (vimentin)
- EIF4A3 (eukaryotic translation initiation factor 4A3)
- LRRTM3 (leucine rich repeat transmembrane neuronal 3)
- NAT10 (N-acetyltransferase 10)
- GSAP (gamma-secretase activating protein)
- METTL3 (methyltransferase 3, N6-adenosine-methyltransferase complex catalytic subunit)
- RPS4X (ribosomal protein S4 X-linked)
- IFNGR1 (interferon gamma receptor 1)
- CASP3 (caspase 3)
- PRMT1 (protein arginine methyltransferase 1)
- MTOR (mechanistic target of rapamycin kinase)
- CLU (clusterin)
- IL6 (interleukin 6)
- GSK3A (glycogen synthase kinase 3 alpha)
- POLDIP3 (DNA polymerase delta interacting protein 3)
- GUF1 (GTP binding elongation factor GUF1)
- ROCK2 (Rho associated coiled-coil containing protein kinase 2)
- YTHDF3 (YTH N6-methyladenosine RNA binding protein F3)
- EIF3C (eukaryotic translation initiation factor 3 subunit C)
- ELAVL1 (ELAV like RNA binding protein 1)
- RPS6KB1 (ribosomal protein S6 kinase B1)
- EIF4G3 (eukaryotic translation initiation factor 4 gamma 3)
- PRR16 (proline rich 16)
- SIRT3 (sirtuin 3)
- CD28 (CD28 molecule)
- LARP1 (La ribonucleoprotein 1, translational regulator)
- LARP4 (La ribonucleoprotein 4)
- RPS27L (ribosomal protein S27 like)
- AGO2 (argonaute RISC catalytic component 2)
- METTL5 (methyltransferase 5, N6-adenosine)
- CHRNA7 (cholinergic receptor nicotinic alpha 7 subunit)
- PLA2G6 (phospholipase A2 group VI)
- RPL5 (ribosomal protein L5)
- OGT (O-linked N-acetylglucosamine (GlcNAc) transferase)
- EEF2 (eukaryotic translation elongation factor 2)
- UPF3A (UPF3A regulator of nonsense mediated mRNA decay)
- ZCCHC4 (zinc finger CCHC-type containing 4)
- THBS1 (thrombospondin 1)
- DDX3X (DEAD-box helicase 3 X-linked)
- EIF6 (eukaryotic translation initiation factor 6)
- LARP4B (La ribonucleoprotein 4B)
- FMR1 (fragile X messenger ribonucleoprotein 1)
